# PMC7810958-JCMM-25-397-s005.xlsx-Diff Data Down-Annotation

Organism: Homo sapiens
Source: Enrichr library Rummagene signatures
Set type: gene sets mined from supplementary tables of open-access papers
Resource: https://rummagene.com/

Labelled down (450):
ELP6, ADM, CDC26, LYSMD2, COQ3, ASNS, SLITRK5, RNF26, CDKL2, WDR35, SLC37A4, CDC14C, LNPK, INSIG2, EMB, SIRT5, WDR41, CEP126, NDUFA10, ESRP2, PCMT1, FAM161A, DPY19L1, RFXAP, SNRPE,
KHDC1L, ENPP1, KRT7, PPP3CB, RPS6KA5, MSL3, SMAD6, NEURL1B, CNPY2, CASD1, ALDH7A1, SLAIN1, RAB6D, GON7, PRKAR2B, PID1, ANXA8L1, CEP78, PDK4, MICAL2, MRPS16, CDC23, MTFR1, ERRFI1, VRK1,
ID3, GPATCH2, SEPTIN8, EEF1AKMT2, ANGPT1, NIN, FAM162A, KCTD12, DDIT4, SHANK2, DTWD1, GJA1, ANXA8, GPC6, FKBP1A, BLTP2, ARNT2, CISD3, PPIA, CENPK, SNX1, MEX3C, DNAJC9, RDM1, FBXW2,
CDCA7L, HILPDA, SERPINB9, R3HDM2, HINT1, RNF103-CHMP3, NUP85, MTMR6, NUP37, H3-3A, TYMS, SPAG4, ZNF618, ABCA1, DDX39B, HMGB1, NUP43, CCNA1, DUT, DPYSL2, TAF9, LRRC34, FKTN, CHMP3, ATP23,
CTSL, NLE1, RAP2B, APPBP2, BTBD3, GEMIN5, KDM1B, GEMIN2, DKK1, UCN2, TMPO, ERLIN1, CDC14B, HNRNPCL1, LIMCH1, RAB6A, TAF9B, CCDC82, ATRNL1, TMEM144, PSMD2, POC1B-GALNT4, LYRM1, SSH1, FAH,
FBXO4, PLAAT1, OTUB2, RBMX, TIMP3, MARCKS, ATP2B4, NRG1, SPIN4, MYBL1, SAMD12, EFHD1, GNB4, IRF2BP2, BRI3BP, RNFT2, MYLK, ABRAXAS1, TTC33, AGO4, AGK, NDRG1, BACH1, YME1L1, LIN54,
NR2F2, HNRNPCL4, CDKN3, TMEM101, NUDT21, PIF1, RPL37, LOXL1, EPB41L4B, ADD3, ARHGAP11A, LOXL4, GGTLC3, ARFGEF3, FHL1, PCM1, FAM241B, GINS2, CDCA7, TMEM135, PKM, CA9, CTSC, GNAI1, CHML,
ID1, PLAC8, GGT1, HNRNPA0, RRM2, PPP3CA, TCEAL8, NAB1, NCK2, MATN2, MYO5C, SLC25A27, PEX3, DNAH11, ARL1, ATAD2, NAA15, H3-5, TMX4, IGFBPL1, TBC1D1, ENO2, COPS7A, IPO5, KIAA1143,
SDHAF3, DEF6, GGT2P, PGF, RFC2, PECR, HMGN2, CFL2, CPOX, TMEM200B, CHRNA7, KHDC1, DCUN1D1, H2AZ2, IFT80, APBB2, TBC1D31, RBM24, F3, NAV1, GRB14, SRSF1, RBM12, GALE, NT5DC3,
PMEPA1, MMD, GPR155, PIR, NMU, MLF1, CRADD, CMTM3, HNRNPC, TXNDC17, LANCL1, UHRF1, EGLN3, POLE2, SLC25A15, OCRL, TRIM24, ARHGAP5, MAP2, ZNF185, GPR160, POT1, FPGT, IL11, H1-10,
PHLDA1, MLLT11, COCH, ARL4A, ENDOD1, CRACD, CYB5R1, CCDC50, TMEM65, ADAMTS6, STEAP2, SMAD2, MCM6, SPC24, LRRC49, NSD2, RRN3, DSCC1, CEP70, YTHDC2, CHD1L, STRBP, IGFBP3, SCAMP1, SYNC,
UACA, PSAT1, NUBPL, PIM1, SDC1, UGT8, RAPGEF2, CDC50A, MYH10, PTPRJ, RHOU, TUB, JUN, GALNT4, FOXRED2, RUNX1, AKAP12, RBSN, HACE1, PYGO2, FANCI, ANP32E, RGS4, S100A2, PYGL,
AP1S2, TLCD4, PTEN, VMA21, PLAA, AIG1, SLC7A11, TSPAN2, IQGAP3, GGT3P, CUL3, KIAA0586, PDS5B, BICC1, CDC45, TRPC1, SSX2IP, RPL22L1, HFE, GNPTAB, SRP19, MPI, TOR1B, YTHDF3, FZD7,
CA12, TRIM59, FOSL2, HCFC1R1, PPP1CB, METTL9, MNS1, RNF182, LSM14A, RMDN1, HS2ST1, FAM117B, RPS6KA1, EPN1, YEATS4, AS3MT, ATG4C, PPIL1, FAM3C, CHPT1, EPB41L5, SNX10, CCDC88A, SPAG16, CYS1,
HMGB3, UBE2Q2, CREBZF, FAM89A, EEF1A1P5, HELLS, NUS1, IMPA2, KIAA0930, RNASE4, FAM229B, ZBTB41, ZNF804A, TMEM167A, KIF15, TAPT1, PANX2, RRP15, RBMS3, ANKRD28, BMPR2, FKBP1C, GGTLC1, LRP4, CYP2U1,
CIP2A, ATP9B, BDNF, NEGR1, SPC25, FKBP15, CDK14, PRSS23, RAB6C, SLC39A14, FAR1, CTSV, CAVIN2, CA2, RAB2A, ECHDC3, GCNT1, CST6, SCNN1A, NQO1, MAP3K20, CCNE1, SNX24, RMI1, CAV2,
RAN, PACSIN3, AKT3, PTPRF, DEPDC1B, NDNF, CHRFAM7A, CEP20, SGTB, DTYMK, SEC62, SUPT16H, PDE4DIP, LRRC8C, ACADVL, MEF2A, CSRP2, MET, F8, TRIM14, EEF1A1, JKAMP, EIF4E, RRN3P2, GGTLC2,
PCID2, CEMIP, CRTAM, ARTN, PLEKHA6, PLCB4, NCAPG, JPH1, HNRNPCL2, CIT, NDC1, CXCR4, KLHL23, CD83, GCA, RCCD1, SEC24D, GPD2, CCDC80, MANEA, GART, NBEAL2, TMEM25, PNMA2, ENPP4

Study: PMC7810958
